# Recurrent singultus

Organism: Homo sapiens
Source: Human Phenotype Ontology gene annotations

A contraction of the diaphragm that repeats several times per minute. In humans, the abrupt rush of air into the lungs causes the epiglottis to close, creating a hic sound. Also known as synchronous diaphragmatic flutter (SDF), or singultus, from the Latin singult, the act of catching one's breath while sobbing. The hiccup is an involuntary action involving a reflex arc.

Genes with this phenotype in their diseases (3):
- GCSH (glycine cleavage system protein H): multiple mitochondrial dysfunctions syndrome 7 (OMIM:620423, 1/1)
- GLDC (glycine decarboxylase): glycine encephalopathy 1 (OMIM:605899)
- ZFPM2 (zinc finger protein, FOG family member 2): diaphragmatic hernia 3 (OMIM:610187, 1/1)

Identifier: HP:0100247
Synonyms: Recurrent hiccough; Recurrent hiccup; Recurrent synchronous diaphragmatic flutter
Parent terms: is a Constitutional symptom
